Organism: Homo sapiens
Source: Enrichr library PFOCR Pathways 2023
Set type: genes read from a pathway figure of a published paper
Resource: https://pfocr.wikipathways.org/

Genes (12):
BMP2 BMP4 BMP5 BMP6 BMP7 RBPJ SMAD2 SMAD3 SMAD4 TGFB1 TGFB2 TGFB3

Gene list: PMC4996658 F2
Study: PMC4996658
